GO term: cellular detoxification of hydrogen peroxide
Species: Macaca mulatta
Database: Gene Ontology annotations
Description: Any process that reduces or removes the toxicity of hydrogen peroxide in a cell. These include transport of hydrogen peroxide away from sensitive areas and to compartments or complexes whose purpose is sequestration.
Identifier: GO:0061692
Parent terms: is a detoxification of hydrogen peroxide; is a cellular oxidant detoxification; part of cellular response to hydrogen peroxide
Aspect: biological process
Evidence codes: IEA electronic annotation

Genes annotated directly (1):
- CAT (catalase): involved in, IEA
